# protein complex

Organism: Homo sapiens
Source: Harmonizome dataset COMPARTMENTS Text-mining Protein Localization Evidence Scores
Set type: cellular component
Association: protein-cellular component associations from automated text-mining of biomedical literature
Measurement: association by text-mining

Any macromolecular complex composed (only) of two or more polypeptide subunits along with any covalently attached molecules (such as lipid anchors or oligosaccharide) or non-protein prosthetic groups (such as nucleotides or metal ions). Prosthetic group in this context refers to a tightly bound cofactor. The component polypeptide subunits may be identical. (Gene Ontology, GO_0043234)

Genes (1649):
CD4, F2, ALB, SERPINC1, CD79A, CRP, F3, IGF1, INS, FTH1, FTL, PLG, FN1, IGFBP3, TF, MTOR, AKT1, VWF, TP53, CDH1, PLAT, GFAP, CD34, F8, TPM1,
TNF, TGFB1, IGFBP1, ENO2, DNAH8, F7, IL6, IGFBP2, ESR1, ITGA2B, SERPINF2, HP, HLA-B, HPR, MAPT, NES, HBA2, IL1B, SERPINE1, MAP2, HBA1, CALM1, CALM2, CALM3, TSC2,
CD86, CD40, CASP3, TUBA1A, ICAM1, SYP, NOTCH1, MB, SRC, DES, F5, PRKN, CTRL, PROS1, DECR1, TNNT2, CD68, MYLK, SOD2, IGFBP5, VCL, CDK5, IL2, ALPP, ALPG,
ALPL, JUN, SEBOX, PCNA, CALD1, IL4, PRKDC, MYH6, DMD, CDKN2A, GSN, MBP, RAC1, TFRC, CSN1S1, RAC3, ITGAM, CDC42, CD80, EGFR, MAP4, NGF, HSPA4, CD44, HSP90AA1,
EIF4E, CCND1, CDH2, NFKBIA, NLRP3, ATM, DNM2, EIF4EBP1, ERBB2, KRT8, KRT7, CARD17P, NEFH, SELP, CD40LG, FBL, MYOG, HFE, IFNA1, MGAM, MYOD1, SMAD2, CASP8, TLR4, DCTN1,
CAT, LYZ, EPO, SMAD4, FGF2, AURKB, THBD, NCAM1, CFTR, NDUFA1, HBE1, STAT3, CDK2, CDK1, CP, VIM, EIF2S1, MCM7, ITGB3, CSF2, RPTOR, SKP1, ACTG1, HRAS, BAX,
AMH, XRCC6, CDC20, VCAM1, NEFM, CDKN1A, VEGFA, H3-3B, H3-3A, H3-7, B3GAT1, THY1, MDM2, TTN, TNNI3, TSPO, CDK4, EIF4G1, BRCA1, TH, KRAS, DAG1, PSEN1, SMAD3, KRT5,
MYO5A, FOS, KRT14, MMP9, PTEN, IL10, XRCC4, PLK1, HBB, MRE11, PPBP, TNFSF10, CCL2, AFP, ARPP21, PGR, APP, FCGR1A, PFN1, LIG4, MCM2, CTNNB1, RICTOR, ACE, ACTB,
FOXP3, CUL1, BFSP2, CD19, GSTA1, GSTA2, PTPA, GSTA4, GSTA3, PFN2, KNG1, KRT18, INHA, LEP, MMP2, AR, PFN4, BUB1B, BMP4, HLA-A, FBLL1, BIRC5, GOT2, IGFBP6, CD5,
CCNB1, RPS6KB1, BMP2, TNFRSF1A, BDNF, SCN2A, NR3C1, UBE2H, CALCA, HAMP, RBFOX3, SKP2, STAT1, GOT1, B2M, CD59, FMN1, C5AR1, RAD51, F12, RHEB, BMPR2, TJP1, HDAC9, MAP1B,
ITGA2, GJA1, NELFCD, CDK9, BCR, CALB2, CCR5, HIF1A, KRT20, PTH, SEPTIN5, TLR2, EZR, INSR, RAD50, TAC1, KIF11, TRAC, NCSTN, BCL2L1, PARP1, IGF2, HLA-C, POMC, PXN,
PSMD4, IL1A, F9, C3, TSC1, TTR, HBD, NOS3, GLUL, HBG2, GPX1, FGB, KLK3, PTGS2, PTPRC, SUCLG2, CASP9, FST, CXCL8, ITGA4, PF4, CREB1, ABCB1, APOB, SHBG,
SYK, DNAH9, CXCL10, GCG, GSK3B, APAF1, CIITA, DCX, PAPPA, FASLG, GNRH1, MLANA, FLG, JAK2, IGF1R, TG, MAPK8, GAPDH, MYD88, PLAU, KCNJ11, SELE, FADD, TNC, CHEK1,
BACE1, CTTN, CHGA, GPX5, GPX4, RHO, FGF1, GDNF, MSN, GLB1, APOE, MYL12A, LAMB2, AHR, CS, AIF1, FGG, CCNT1, PSMB10, ACHE, HSPD1, H2AX, FSCN1, IKBKB, ADCY2,
NGFR, S100B, SST, ANXA5, NUMA1, CDKN1B, LCK, DLL1, APH1A, PRC1, SMARCA4, FGA, UBE2S, RAC2, DSP, IL2RA, BUB1, IRF1, SMAD7, NSF, PSENEN, AICDA, APOBEC3G, CRYAB, GRB2,
NPPA, IRS1, DYNC1H1, CALR, CYGB, CTLA4, CCL3, BMI1, MPO, RDX, FBXO32, BCL2L11, PPARG, EDA, CDH5, TAT, HSPA8, REL, JUP, PRF1, TNFRSF1B, DNTT, APOA1, DYNLL1, DNAH5,
CD276, ZEB1, KITLG, MYH9, HLA-DRB1, MYO6, CLIP1, SPX, NOX1, LTF, ABCC8, IL23A, CD38, KRT86, IVL, UBE2K, VASP, WT1, IGHV3-30, SPP1, XIAP, FYN, KRT1, KRT19, PPP1R12A,
CD79B, GGT1, DLD, CDKN2D, INCENP, G6PD, SMARCA2, BRCA2, CDC6, CAV1, HDAC6, PROM1, ELANE, RPS6, REN, MTHFR, IRF3, BMPR1A, NRAS, BMP7, UTRN, ANK1, DNAH14, DNAH12, ZHX2,
NDUFAB1, CPB2, MSH2, EIF4B, PLEK, WAS, RAD52, CNTF, CENPE, CD55, CD69, EZH2, SERPIND1, NOX4, PKM, CALB1, CREM, CD83, ALK, HDAC1, TLR3, ITGAL, COPS5, MOG, RFC2,
MEFV, MYF5, F2R, OCLN, CXCL12, IL12B, PTPN11, RELA, NOG, PAFAH1B1, NEFL, EIF2AK3, IL5, SLK, SELL, MYH7, BAG1, CANX, TXN, PVALB, AQP4, EDN1, CR1, TGFBR2, NEB,
MYH11, TNFSF13B, RAG2, HMOX1, LYN, KRT81, UQCRFS1, FLNA, ACP3, PDGFB, CAST, TFPI, MYBPC3, MAPK14, FANCD2, SHH, TLR9, KRT10, S100A9, PTTG1, CTSB, IL12RB1, RB1, FCGRT, TAGLN,
BAG2, RBX1, SGCA, BTK, PPIF, VHL, GHR, CD163, TRAF6, ITGA6, INA, FCGR2A, RFC1, CYP1A1, FUT4, CXCL9, OGDH, CDSN, XPO1, NPS, CHAT, CBL, ESPL1, VIP, MAPK3,
SGCD, S100A4, NPR1, LAP3, MLH1, PKLR, PDGFRA, AXIN1, MET, HPRT1, HTT, SOX2, IL1RN, LY96, EIF5, FSCN2, BGLAP, ODC1, RFC5, RALA, COA8, IFNG, STMN1, RFC3, MYO1A,
RFC4, CTNND1, SLC25A16, FKBP4, BECN1, GSR, GRM5, CCR7, FBXW7, APC, EBI3, CDK6, CNTLN, DCTN2, IL18, SMAD5, GNAQ, MYBPC1, GUCY2C, PTPN3, MBTPS1, ACTA1, TOP1, FSCN3, NPY,
TBX21, IRF7, CUL3, CCN2, CCL5, RAD21, ATR, TGFBR1, ERVW-1, PYGL, PAX2, PCNT, SMC3, PYGM, BUB3, GAP43, PAK1, SMARCB1, ITGA5, ITGB2, PYGB, CTSD, HSP90B1, RNF31, EMP2,
PRL, MYC, MUC1, LAMB3, FLT1, PIK3CA, IFNB1, ATF4, KRT16, DDB1, HNF4A, VCP, CENPC, ESR2, ELOB, CUL5, RIGI, STX1A, TGFB2, TLR7, STK11, NTF3, IFNA2, CDT1, NME2,
CRYZ, RNASEH2A, EIF2B5, CHRNA4, NUP153, MMUT, IQGAP1, GATA4, JAG1, NANOG, PFKM, BCL2, MSTN, PRNP, BCHE, ACO2, TPX2, CD99, KRT17, UBE2N, JAK1, DDX19B, MYL2, FDPS, ZEB2,
XBP1, SNORA29, CA2, ANXA2, PSMB5, TIMP1, CST3, CD9, ARF1, IL7R, EWSR1, IGFBP7, CYBA, FLT3, CDC16, MCM4, ID1, YWHAQ, PLS1, SERPINE2, SERPINA1, RAG1, EIF2S2, CDK7, EIF2AK4,
PSME3, IGFBP4, PLA2G1B, LMNA, IDH2, VAV1, SOCS3, SLC1A2, F10, ADSS2, ELOC, IL6R, DPP4, SNAP91, ITGB4, RIPK1, MYO1C, DBF4, EPS15, RET, THBS1, HRG, COL17A1, NKX2-1, GAD2,
PTGER4, NT5E, LGALS1, SIRT1, NUP98, SRF, PABPC1, ERCC1, GATA3, ASRGL1, IL27, MYO1E, RGS4, UBE3A, NF1, OGT, DDIT3, YME1L1, PSMD14, LGALS3, LGALS4, FCGR2B, TNFRSF11B, PLCG1, BCL6,
RHD, HEXIM1, H4C3, H4C2, H4C1, H4C5, H4C4, H4C12, H4C11, H4C9, H4C8, H4C15, H4C6, H4C13, H4C16, H4C14, UBE2D2, CLEC2B, GAN, VPS4A, IKBKG, LDLR, MSH6, FCN2, FASN,
KIT, FANCA, STAT6, RANBP2, CD63, COX5A, FOXO1, CLEC3A, NGDN, NSG2, CDC45, IL7, MYB, CDC34, CD27, KDR, MYH2, CD36, ILK, MCM3, SGCG, TRIM21, IL3, SPAST, ATIC,
EGR1, CXCL1, TCHH, IRF2, TSG101, UBB, CUL2, MADCAM1, OLIG2, BCL10, PTCH1, MDH1, ADA, CDC27, ACTN4, KLRK1, SFTPB, RUNX2, PKN1, MIB1, IFNGR1, CLEC10A, MAG, CFP, CDC14A,
HLA-E, NDUFB11, MMP1, BMP6, TNS1, TAP1, RAN, ARF6, LIFR, CDC7, ITGB1, MDH2, NDUFS4, PTPN12, DDIT4, CCND3, LIMK1, MYBPC2, DIABLO, CKAP5, TYR, LPA, NID1, MX1, NIPBL,
NOS2, PSEN2, KIF23, PIGA, NDUFA5, THPO, ENO1, SYN1, XPA, TAPBP, NFKBIB, FLNC, PAX7, ABCG2, SIAH1, CCK, ADAMTS2, ACVR2A, NOTCH4, SMAD6, LAMC2, GC, KRT13, VPS35, KAT2B,
EPB41, MCM6, MIF, PTPRD, PDHX, CDA, SERPINH1, NDUFS7, NDC80, LAMA2, MALT1, SAMHD1, GMNN, LAMP1, CD22, TRPV1, CAPN2, ARRB1, ANXA1, COL7A1, P4HB, SQSTM1, BIRC2, CNOT1, RING1,
DNAJB1, DYNLT1, BMPR1B, POMP, CTSS, EEF2, PDC, XPC, FES, SYNM, H2AC20, NEXN, H2AC18, H2AC19, KRT6A, DHFR, PPIA, CD1D, CD46, ANLN, KIF5B, SCARB1, SEC61A1, IMPDH1, NPHS1,
AP2M1, CD24, EPCAM, MYH1, COG2, GLI1, KLRA1P, MAPK1, PLOD1, TERT, SHMT1, IRF4, PARD6A, FGFR1, MARCKS, CFL1, CD58, VDR, SLC2A1, TWIST1, GHRL, AIFM1, PKD1, DBN1, EXOC7,
YY1, PGF, HSF1, AVP, PI3, SCARB2, STMN2, MYO7A, TRADD, ZW10, SPARC, SEPTIN7, MARK2, IL17A, KLKB1, TRAF3, ATF6, NEDD4, UBC, KRT9, ACKR1, TRH, ACVR1B, FSHR, CDC25A,
SULT2A1, NUP214, AP1M2, ADM, KRT4, DSG3, FGF7, RAE1, IDO1, ERCC4, MNX1, SAG, GZMB, RASSF1, CCR2, TCF3, CENPS, SAR1A, CREBBP, CNR1, GABBR1, RPA2, KIF4A, RAB1B, HLA-DMA,
ATF3, CKM, EPOR, ATG5, DSG1, ADRB2, RAP2B, MYLK3, RAF1, F13A1, MCM5, GAST, CDCA8, MYO1B, NBPF10, HK1, PNP, JAG2, ARF3, CENPF, LATS1, ADRM1, MMP3, PAX6, CENPV,
EXOC2, STAT4, CLDN1, CLDN7, RPS27A, FKBP1A, PPP2CA, CLU, CCL4, SAA1, CD3G, SLC1A3, NOX5, TUBB, PDHA1, PPIG, UBA52, TYK2, CD47, ERBB3, ASXL1, CCND2, ALLC, USP14, PIK3C2A,
PMS2, NUMB, MMP14, NPM1, NOTCH2, HPX, PPP4C, RGS2, CUL4A, GPX2, NLRP1, NME1-NME2, EEA1, ZKSCAN7, SNAP23, CDC25C, TPI1, TMSB4X, TBP, PAX3, RAD23B, GGT2P, STAT2, BIRC3, KAT5,
EXO1, TIMP2, LRP5, AIM2, RELB, ID2, GRIA1, KIF2C, PDPN, SMTN, TMOD4, UBD, TGFB3, KCNJ8, IRF5, LIG3, GNA11, ROCK1, RBPJ, HDAC2, KRT2, ZYX, IGF2R, KIF1A, NLRC4,
DICER1, CFLAR, ADK, C4A, RHCE, LTA, NEDD4L, GAL, XRCC2, PPP1R14A, SETD1A, CD81, MYCN, TPR, NUTF2, ITGAE, NXF1, PDCL, CXCR4, PDGFRB, CXCR3, DNASE1, MKI67, FBXO5, MUC5B,
NSMF, NTS, ERN1, ASPM, TPP2, PSMD10, POLM, NRG1, CYP2E1, LDHB, SHMT2, GRP, SUZ12, C1S, KLRD1, CDK8, UBA1, NOTCH2NLA, ATP12A, DNMT3B, S100A8, ATP4A, HEY1, MYO10, NOTCH3,
IL15, MACROH2A1, CRH, MACROH2A2, MLST8, SOX9, H2AJ, AURKA, H2AC14, H2AC7, H2AC17, H2AC12, SUPT5H, CXCR2, MYL3, MTA1, ATRIP, H2AC11, ULK1, MYF6, ARHGAP1, CBS, PAX5, H2AB2, LALBA,
HCK, EDNRA, H2AB1, GTF2B, H2AC8, H2AC4, DAB2, H2AZ2, FANCC, SRRM1, TNFRSF6B, PLK2, LCP2, ISG15, MUS81, CD74, ERBB4, XRCC3, PRTN3, ERCC2, CYBB, SMUG1, CD247, ASCL1, GRIN2B,
CFH, LORICRIN, ANO1, RARA, GNA15, JAK3, NFAT5, MYOT, MAPRE1, OSM, ITGAV, AMPH, NEUROD1, GALC, KLHL2, TYMS, CYP26A1, WNT3A, NEDD8, LCN2, BARD1, BANF1, CSNK2A1, SMO, MEF2C,
CAND1, CRK, PEBP1, SFTPC, CA4, GOLPH3, CHMP4A, TPM3, FCN1, PSMA7, CD33, MRAP, BRD4, IRS2, HGF, TTL, RLBP1, GHRH, PSMB8, SERPINA5, ROM1, RFX5, MECOM, ESAM, CD3D,
GH1, RGPD3, PPY, TICAM2, IDE, CAMK2G, PHB1, H2BC7, H2BC4, IL27RA, PGK1, SH2D3A, SGCB, PSMC6, KLF10, CD52, PIK3C3, HMGB1, FGFR2, KLRC1, PSMA2, PCLAF, FOXM1, AKAP13, CISH,
STN1, ARRB2, CHD4, S100A6, SERPING1, ITGB7, SMAD9, H2BC1, SERPINB1, STXBP1, OXSM, GLDC, H2BC26, DUOX1, H2BC18, H2BC5, H2BC9, PTHLH, CD151, TACC3, SYT1, APOH, PGM1, SGO1, NME4,
HM13, TNFRSF10B, NPPB, FCER2, SGK1, DEPTOR, SERPINA4, POLL, WEE1, PHF1, KIF3A, PTMS, PSME1, FEN1, TYRO3, CD70, SERPINB6, TNFRSF18, MYL1, SLC3A2, CTSL, MYOM2, TOPBP1, LEF1, CDKN1C,
CCL20, DYSF, CAV3, ACTR2, NUP107, ADORA1, HSPB1, DNAJC6, GP1BA, TPPP, SELPLG, IL13, ADAMTS13, SEPTIN9, FCN3, NPLOC4, ITGB8, IFNGR2, CHFR, CDK5R1, NME3, NDUFS8, RACK1, CD209, AMFR,
CSN2, HDAC3, RASA1, DCD, ITGB6, RELN, ARHGEF1, S1PR1, MMP7, USH2A, MDC1, ADAM10, RAB8A, RANBP1, CCL13, SEMA3A, AHSG, SMURF2, NUP62, SDC1, SP1, SIRT2, CNP, TPM2, SLC5A7,
LDHA, PPP1CA, TPT1, SNAI1, TFR2, AKR1B1, LIG1, SUMO2, GRM2, KLF4, JUND, GRK2, MAPK9, ATP11A, EEF1A1, MCF2, TKT, MYEF2, ACVR1, PSMC5, ITGA3, LPO, NDUFS3, EIF2B1, ID3,
PIK3CG, KRT6B, CSH2, PPARA, FOXO4, EXOC6, ST13, MCAM, WRN, NF2, TFE3, TSLP, TOMM40, CENPH, CHRD, NGB, SSPN, GSTM1, DKK1, KNL1, ACTC1, KEAP1, IL1R1, NUF2, TNFSF9,
ZNF346, MCM8, MME, VAMP2, CENPB, ICAM3, SMURF1, SOS1, UNG, NDEL1, PRDX2, PMEL, PML, NACA, CCL19, FZR1, EFNA5, EXOC3, PLK4, GPR176, P2RX7, SCGB1A1, CLCA1, NOD2, MSH3,
MLC1, CIB1, PSME4, HLA-G, SNX1, NR3C2, ROCK1P1, LRP6, TRIM37, CYP1A2, RUNX1, MYOCD, CYP3A4, YIPF1, IGHV1-2, DIAPH3, PIK3CB, TGM1, PLP1, SMARCC1, CDX2, CLTC, ACTA2, GJB6, GNB3,
MICA, CSH1, SUMO3, RAD9A, AKT2, RTN4R, PDSS1, CASK, MRC1, ALYREF, TNFRSF13C, CNTFR, MED12, CASP7, IRAK1, IDH1, IL21, TGM2, NFATC1, CSN3, PKD2, CABIN1, TIMM23, BAG3, HES5,
MBL2, CADM1, CSK, LRPAP1, ATXN3, RAD18, NECTIN1, ISL1, RFX1, DCN, TAF1, PSMD9, HSPA5, TRIM5, HAVCR1, SDF4, BLNK, MMD, KCNJ10, CLCN3, SYVN1, MAP6, MAP2K1, SLC6A4, KRT3,
MYH10, RAD23A, PPP1CB, CHMP4B, VPS29, LGALS3BP, ARHGDIA, DNMT1, FUS, PSMA1, RNASE3, FBP1, KRTAP11-1, M6PR, MMP10, CARD8, AGER, NBN, KRT15, CENPA, POU2F3, AP2B1, EIF2AK1, TAF8, BST2,
CAPN3, PDIA3, RPA1, DYRK1A, DLST, NIN, HNRNPC, TNFSF11, RACGAP1, CCL11, MYL6, GNAS, PDYN, NPHS2, CCL17, MIR21, GPI, MUC2, XRCC1, TNFSF4, ZFYVE9, GSTP1, WASHC1, DRD2, ERCC5,
PTK2, KIF2A, SOCS1, TMOD1, C1R, IFNAR2, ACTG2, RANGAP1, PRDX6, AAAS, SSH1, FLI1, CXCR5, DPYSL2, BCKDHB, CCL21, LRP2, TUB, XRCC5, RARS1, PRDX1, TAB1, NHERF1, UBE2C, OPRM1,
SREBF1, PC, CKMT2, UBE2G2, GRM4, EBF1, INHBA, GUSB, TBX1, SKI, KCNJ12, HJV, BSG, MITF, PTPN1, FCGR3A, RAB27A, AFDN, SIRPA, WARS1, NUCLEOLIN, DLL4, PER2, MC1R, CASR,
SYNPO, DUOX2, DLK1, VAPA, CASP2, TLR5, PHYH, TPO, TNFRSF11A, ENG, WASH7P, CDC37, RNF4, RETN, APBB1, LMNB1, CXCL2, HSD3B1, SFTPA1, MYO1G, WASH6P, LEPR, NPC1, EVPL
